Organism: Homo sapiens
Source: miEAA, miRTarBase mature

microRNAs (32):
hsa-miR-6780a-3p hsa-miR-6778-3p hsa-miR-6836-3p hsa-miR-6791-3p hsa-miR-138-5p hsa-miR-4723-3p hsa-miR-223-5p hsa-miR-5001-3p hsa-miR-6867-5p hsa-miR-3911 hsa-miR-7978 hsa-miR-297 hsa-miR-574-3p hsa-miR-335-5p hsa-miR-6769b-3p hsa-miR-644a hsa-miR-574-5p hsa-miR-5193 hsa-miR-3183 hsa-miR-511-3p hsa-miR-7111-3p hsa-miR-942-5p hsa-miR-4279 hsa-miR-3650 hsa-miR-6881-3p
hsa-miR-4711-3p hsa-miR-6829-3p hsa-miR-147a hsa-miR-877-3p hsa-miR-567 hsa-miR-1281 hsa-miR-660-3p

microRNA set: IGLON5
